GO Molecular Function Annotations 2025
Organism: Homo sapiens
Source: Harmonizome
curated annotations of genes with molecular functions

## ADP-specific glucokinase activity
Catalysis of the reaction: ADP + D-glucose = AMP + D-glucose 6-phosphate. (Gene Ontology, GO_0043843)
Genes: ADPGK

## vitamin D binding
Interacting selectively and non-covalently with vitamin D, any of a group of related, fat-soluble compounds that are derived from delta-5,7 steroids and play a central role in calcium metabolism. Specific forms of vitamin D include calciferol (ergocalciferol; vitamin D2) and cholecalciferol (calciol; vitamin D3). (Gene Ontology, GO_0005499)
Genes: CYP2R1, GC

## acyl-CoA oxidase activity
Catalysis of the reaction: acyl-CoA + O2 = trans-2,3-dehydroacyl-CoA + hydrogen peroxide. (Gene Ontology, GO_0003997)
Genes: ACAA1, ACOX1, ACOX2, ACOX3, ACOXL, CRAT

## N-acetylgalactosamine 4-sulfate 6-O-sulfotransferase activity
Catalysis of the reactions: 3'-phosphoadenylyl sulfate + dermatan = adenosine 3',5'-bisphosphate + dermatan 6'-sulfate and 3'-phosphoadenylyl sulfate + chondroitin = adenosine 3',5'-bisphosphate + chondroitin 6'-sulfate. (Gene Ontology, GO_0050659)
Genes: CHST15

## rhodopsin kinase activity
Catalysis of the reaction: ATP + rhodopsin = ADP + phosphorhodopsin. (Gene Ontology, GO_0050254)
Genes: GRK1, GRK4, GRK7

## protein C-terminal methylesterase activity
Catalysis of the reaction: C-terminal protein amino acid methyl ester + H2O = protein amino acid + methanol. (Gene Ontology, GO_0051722)
Genes: PPME1

## pancreatic polypeptide receptor activity
Combining with pancreatic polypeptide PP to initiate a change in cell activity. (Gene Ontology, GO_0001602)
Genes: NPY4R2, NPY5R

## 5(S)-hydroxyperoxy-6E,8Z,11Z,14Z-icosatetraenoic acid binding
Interacting selectively and non-covalently with 5(S)-hydroxyperoxy-6E,8Z,11Z,14Z-icosatetraenoic acid, a straight-chain fatty acid with twenty carbon atoms and four double bonds. (Gene Ontology, GO_0050648)
Genes: OXER1

## formimidoyltetrahydrofolate cyclodeaminase activity
Catalysis of the reaction: 5-formimidoyltetrahydrofolate + 2 H(+) = 5,10-methenyltetrahydrofolate + NH(4)(+). (Gene Ontology, GO_0030412)
Genes: FTCD

## tRNA (adenine(58)-N1)-methyltransferase activity
Genes: TRMT61B

## sphingosine kinase activity
Genes: AGK, SPHK1, SPHK2

## L-amino-acid oxidase activity
Catalysis of the reaction: a L-amino acid + H2O + O2 = a 2-oxo acid + NH3 + hydrogen peroxide. (Gene Ontology, GO_0001716)
Genes: IL4I1

## protein C-terminal S-isoprenylcysteine carboxyl O-methyltransferase activity
Catalysis of the reaction: S-adenosyl-L-methionine + protein C-terminal S-farnesyl-L-cysteine = S-adenosyl-L-homocysteine + protein C-terminal S-farnesyl-L-cysteine methyl ester. (Gene Ontology, GO_0004671)
Genes: ICMT

## C-palmitoyltransferase activity
Catalysis of the transfer of a palmitoyl group to a carbon atom on the acceptor molecule. (Gene Ontology, GO_0016454)
Genes: SPTLC1, SPTLC2, SPTLC3, SPTSSA, SPTSSB

## beta3-adrenergic receptor activity
Combining with epinephrine or norepinephrine to initiate a change in cell activity via activation of a G protein, with pharmacological characteristics of beta3-adrenergic receptors. (Gene Ontology, GO_0015052)
Genes: ADRB3

## chitobiosyldiphosphodolichol beta-mannosyltransferase activity
Catalysis of the reaction: GDP-mannose + chitobiosyldiphosphodolichol = GDP + beta-D-mannosylchitobiosyldiphosphodolichol. (Gene Ontology, GO_0004578)
Genes: ALG1

## latrotoxin receptor activity
Combining with alpha-latrotoxin, a potent presynaptic neurotoxin, and transmitting the signal from one side of the membrane to the other to initiate a change in cell activity. (Gene Ontology, GO_0016524)
Genes: ADGRL1, ADGRL2

## phenanthrene-epoxide hydrolase activity
Catalysis of the reaction: a phenanthrene dioxide + H2O = a dihydrodiolphenanthrene. (Gene Ontology, GO_0019118)
Genes: AKR7A2

## glyoxylate reductase (NADPH) activity
Genes: GRHPR

## sterol response element binding
Interacting selectively and non-covalently with the sterol response element (SRE), a nonpalindromic sequence found in the promoters of genes involved in lipid metabolism. (Gene Ontology, GO_0032810)
Genes: NR1H3, SMAD3, SREBF1

## gamma-glutamylaminecyclotransferase activity
Genes: GGACT

## N-acetyllactosaminide beta-1,3-N-acetylglucosaminyltransferase activity
Catalysis of the reaction: UDP-N-acetyl-D-glucosamine + beta-D-galactosyl-1,4-N-acetyl-D-glucosaminyl-R = UDP + N-acetyl-beta-D-glucosaminyl-1,3-beta-D-galactosyl-1,4-N-acetyl-D-glucosaminyl-R. (Gene Ontology, GO_0008532)
Genes: B3GNT2, B3GNT3, B3GNT4, B3GNT7, B4GAT1

## tRNA demethylase activity
Genes: ALKBH1, FTO

## ADP-sugar diphosphatase activity
Catalysis of the reaction: ADP-sugar + H2O = AMP + sugar 1-phosphate. (Gene Ontology, GO_0019144)
Genes: NUDT5, NUDT9

## netrin receptor binding
Genes: DSCAM, TUBB3

## aralkylamine N-acetyltransferase activity
Catalysis of the reaction: acetyl-CoA + an aralkylamine = CoA + an N-acetylaralkylamine. (Gene Ontology, GO_0004059)
Genes: AANAT

## amidase activity
Catalysis of the reaction: a monocarboxylic acid amide + H2O = a monocarboxylate + NH3. (Gene Ontology, GO_0004040)
Genes: ACR, ASPG, ASRGL1, FA2H

## interleukin-12 binding
Interacting selectively and non-covalently with interleukin-12. (Gene Ontology, GO_0019972)
Genes: IL12A, IL12B

## L-fuconate dehydratase activity
Catalysis of the reaction: L-fuconate = 2-dehydro-3-deoxy-L-fuconate + H(2)O. (Gene Ontology, GO_0050023)
Genes: ENOSF1

## ganglioside GT1b binding
Genes: MAG, RTN4R, SFTPA2

